Organism: Homo sapiens
Source: Harmonizome dataset Pathway Commons Protein-Protein Interactions
Set type: interacting protein
Association: protein-protein associations from low-throughput or high-throughput protein-protein interaction data
Measurement: association by data aggregation

Genes (214):
ABI1, ABI2, AKT1, AKT2, AKT3, ARAP1, ATF3, AXL, B2M, BAIAP2, BCR, BORA, BRK1, BTC, BTK, C6orf47, CCDC17, CCN2, CD19, CD247, CD28, CD3G, CD80, CD86, CDC37,
CEP126, CEP43, CHGB, CNTRL, CPSF6, CTSK, CUX1, CYFIP2, EGF, EGFR, EPHA4, ERBB2, ERBB3, ERBB4, EREG, FCGR1A, FCGR2A, FCGR3A, FGF1, FGF10, FGF11, FGF12, FGF13, FGF14, FGF16,
FGF17, FGF18, FGF19, FGF2, FGF20, FGF22, FGF23, FGF3, FGF4, FGF5, FGF6, FGF7, FGF8, FGF9, FGFR1OP2, FGFR2, FRS2, FRS3, FYN, GAB1, GAB2, GNB1, GNB2, GNB3, GNB4,
GNB5, GNG10, GNG11, GNG12, GNG13, GNG2, GNG3, GNG4, GNG5, GNG7, GNG8, GNGT1, GNGT2, GPSM3, GRAP2, GRB2, GTF3C1, GUSBP1, HBEGF, HBZ, HLA-E, HNRNPL, HRAS, HSP90AA1, HSP90AB1,
HSPA1B, HSPA4, HSPA8, IGHG1, IGHG2, IGHG3, IGHG4, IGKC, IGKV1-5, IGKV4-1, IGLC1, IGLC2, IGLC3, IGLC6, IRS1, IRS2, ITK, KDR, KIT, KITLG, KL, KLB, KLRC2, KLRD1, KLRK1,
KRAS, KRT8, LAT, LAT2, LCK, LCP2, LRRFIP1, MAPK1, MAPK3, MYO18A, NCKAP1, NDUFS6, NRAS, NRG1, NRG2, NRG3, NRG4, PDGFA, PDGFB, PDGFRA, PDGFRB, PDPK1, PIK3AP1, PIK3CA, PIK3CB,
PIK3CD, PIK3CG, PIK3R1, PIK3R2, PIK3R3, PIK3R5, PIK3R6, PIP5K1A, PIP5K1B, PIP5K1C, PKM, PLCG1, PLCG2, POLA2, PRKCA, PRKCB, PRKCD, PRKCE, PRKCG, PRKCH, PRKCI, PRKCQ, PRKCZ, PSEN1, PTEN,
PTK2B, PTPN11, RAC1, RADIL, RHOA, RNF130, RPL8, RPS6KA3, SH2B1, SH2D2A, SHC1, SLC25A6, SMG7, SOCS1, SOCS3, SOS1, SPRY1, SPRY2, SPRY3, SPRY4, SRC, STAT1, STAT3, STAT5B, SYK,
TEC, TRAT1, TREM2, TRIM24, TXK, TYROBP, VAV1, VAV2, VAV3, VEGFA, WASF1, WASF2, WASF3, ZMYM2

Gene set: FGFR3
fibroblast growth factor receptor 3. This gene encodes a member of the fibroblast growth factor receptor (FGFR) family, with its amino acid sequence being highly conserved between members and among divergent species. FGFR family members differ from one another in their ligand affinities and tissue distribution. A full-length representative protein would consist of an extracellular region, composed of three immunoglobulin-like domains, a single hydrophobic membrane-spanning segment and a cytoplasmic tyrosine kinase domain. The extracellular portion of the protein interacts with fibroblast growth factors, setting in motion a cascade of downstream signals, ultimately influencing mitogenesis and differentiation. This particular family member binds acidic and basic fibroblast growth hormone and plays a role in bone development and maintenance. Mutations in this gene lead to craniosynostosis and multiple types of skeletal dysplasia. Three alternatively spliced transcript variants that encode different protein isoforms have been described. [provided by RefSeq, Jul 2009] (NCBI Entrez Gene Database, 2261)
Link: http://www.ncbi.nlm.nih.gov/gene/2261
